5'-nucleotidases (NT5)
Homo sapiens, HGNC gene groups

5'-nucleotidase ( EC 3.1.3.5 ) is an enzyme which catalyzes the phosphorylytic cleavage of 5'nucleotides. Although originally found in snake venom, the activity of 5'nucleotidase has been described for bacteria and plant cells, and is widely distributed in vertebrate tissue. In mammalian cells the enzyme is predominantly located in the plasma membrane and its primary role is in the conversion of extracellular nucleotides (e.g. 5'-AMP), which are generally impermeable, to the corresponding nucleoside (e.g. adenosine) which can readily enter most cells. Consequently, the enzyme plays a key role in the metabolism of nucleotides.  The enzyme has a wide substrate specificity for nucleotides and has been shown to hydrolyze 5'nucleotides rapidly, ribose-5-phosphate slowly, and other phosphate esters extremely slowly (if at all).

Identifier: HGNC group 1042
Parent terms: subgroup of Phosphatases

Members (7):
NT5M, NT5C3A, NT5E, NT5C1A, NT5C2, NT5C, NT5C1B
